Transcription factor: ZNF678 (zinc finger protein 678)
Species: Homo sapiens
Database: ChEA3 tissue library, all tissues
Content: genes co-expressed with the factor in samples of this tissue

Co-expressed genes (300):
PTAR1 RSPO2 RIF1 AC138744.2 RAVER2 DGKB QSER1 FAT3 PTBP2 PHIP TET1 KIF25 RP11-680L20.1 ADGRV1 CEP350 TMEM161B SHPRH XRCC2 MGA RP11-9J18.1 CBX5 ICE2 HELLS CCNG1 ALG10B
TRIM67 CAND1 INTU FZD3 LIN28B AC007040.11 ARID2 FAM234B CNTNAP2 KLHL23 ENAH MIB1 XRCC5 SRP9 ZZZ3 ZNF121 RP5-1073F15.1 CHD7 ZNF607 CCDC138 RO60 FUBP1 PPAT NLGN4X MDM4
SPIN4 MBD5 PRAMENP RP11-168A11.4 LIN28A PRPF40A ZNF207 FSIP2 ZNF100 GULP1 NAE1 MIPOL1 FNBP1L CSRP2 PSIP1 TEX9 CEP97 SLC44A5 ZNF644 SLC16A1 TMEM41B RBBP4 PPIP5K2 POU2F1 PANK3
SMC3 STXBP4 ZNF281 UCN BRCA2 PAQR3 ZNF460 ZNF714 SPIN1 PLEKHA5 PLEKHA8 DCP2 SUMO2 MRPL42 KIAA1958 ADNP2 SEMA6A ABI2 LRP6 GABRB3 GEMIN2 ATAD5 PCM1 CXADR PHF6
SINHCAF HMGB1 ZNF462 ACVR2B MMS22L TIGD1 TCERG1 IGF2BP3 U2SURP THOC1 SMARCA5 RANBP17 AASDHPPT PGAP1 ATP11C USP44 TRIM24 ZNF770 ZNF260 ASTN2 TERF1 RPAP2 SPATA31H1 BCLAF1 SUGT1
SRSF3 CEP295 MTMR9LP HMGB3 GPBP1 LDHB NEMP1 CTD-2554C21.2 NASP USP37 SMAD5 TRIM71 ANOS1 SMARCAD1 FER HDAC2 CEP290 MSMO1 ZNF826P ZBTB37 HNRNPDL PLCH1 NUP155 NOC3L JMJD1C
HNRNPR TNKS ASB3 ARL5B YTHDF2 PTPRD WDR36 SMN2 PTPN4 KIF20B ZNF93 TTF2 MYSM1 FNTA SRGAP3 RPRD1A NOPCHAP1 HLTF NAP1L1 HAUS6 CD24 RP11-1023L17.1 TGIF2P1 CEP162 HACD3
PPIL4 RAD51AP1 ZNF708 DCAF16 DCX BAG4 WDR11 GINS1 POLR3G DYNC2H1 WNK3 ZNF286A BLOC1S6 NUDT21 NUCKS1 ELP2 RP11-311D14.1 DEPDC1 ZIC5 ZMYM2 RP11-55K22.2 NREP CLASP2 BRWD1 TRMT11
NPM1 RP11-1109M24.14 STRBP MSH2 EIF3E TPR PRDM5 TNPO1 ZNF483 ASPM ZNF614 BMPR1A NBEA IFT81 CCDC90B C18orf54 PRDX2P3 ACTR10 PSAT1 ZCCHC10 LARS1 SLC39A10 POLA1 MDN1 ZNF518A
KNTC1 BICD1 PPP2R5E ATP9B TYW1B TMPO CAPRIN1 USP34 WDR35 PAICS JADE1 PRKDC G2E3 GPHN PRSS51 AASS FBXL2 RFX3 L1TD1 HNRNPC TGDS WDR19 SLF1 IDE PDS5B
TSN DOK5 ZNF543 LCOR ZNF677 UBE2V2 SYNE2 PCDHA4 BAZ2B DEK PAXBP1 TUB UBA2 GTF2H2C G3BP1 SMC6 KIAA1328 VASH2 BMS1P1 CFAP69 RCHY1 TMEM167A ZNF37A ZNF711 RNF182
HTN1 CLNS1A LRRN1 CECR2 MTRNR2L12 ARB2A FGF13 ZNF525 MOB4 ZNF519 FANCD2 SNRPCP6 IGF2BP1 C2CD5 DNAH14 NAA15 NLGN1 RBMX TMEM106B CNOT10 RBM12B BDP1 CEP57 MYEF2 NAA35
